# transcript

Organism: Homo sapiens
Source: Harmonizome dataset GeneRIF Biological Term Annotations
Set type: biological term
Association: gene-biological term associations from literature-supported statements describing functions of genes
Measurement: association by literature curation

Genes (723):
ABCA13, ABCB1, ABCC1, ABCC8, ABCG2, ABL1, ABL2, ACE2, ACO1, ACSL5, ADAM15, ADAM17, ADAMTS13, ADAMTS6, ADAR, ADCY9, AGER, AGO2, AGTR1, AIMP2, AK6, AKT1, ALDH1A1, ALDH1A2, ALDH1A3,
ALK, ALPL, ALS2, APC, APOB, APOBEC1, APP, AQP4, AR, ARHGAP26, ARID1B, ARL4A, ARL6, ARMC10, ARMS2, ARNT2, ASCL1, ASIC1, ASIP, ASPSCR1, ATF1, ATM, ATP2B2, ATP6AP2, ATP7A,
ATP8B1, ATR, ATXN7, AURKA, AXL, B3GALT5, BAALC, BAG6, BANP, BCL2, BCL2L1, BCL2L11, BCL2L12, BCR, BCS1L, BDNF, BEAN1, BICC1, BIRC3, BIRC5, BMP15, BMP4, BOK, BRCA1, BRCA2,
BRDT, BRMS1, BST1, BST2, C1QTNF5, C9orf72, CACNA1A, CACNA1C, CALB2, CAMTA1, CARTPT, CAVIN1, CAVIN2, CAVIN3, CBFA2T3, CBR1, CCAR2, CCL13, CCL2, CCL22, CCL7, CCNA1, CCNB1, CCNB2, CCND1,
CD14, CD1C, CD1D, CD24, CD247, CD38, CD46, CD55, CD82, CD86, CDH1, CDH13, CDKN1A, CDKN2A, CDKN2B-AS1, CDR1, CDX1, CDX2, CEACAM5, CEBPA, CEMIP, CENPM, CETN2, CETP, CFTR,
CGA, CHRNA5, CLDN2, CLN3, CLRN1, CMTR1, CNGA1, CNP, CNR2, CNTNAP2, COL1A1, COL1A2, COL8A2, COPG2IT1, CPB2, CR1, CR1L, CREB3L2, CREBZF, CRTC1, CRYAB, CSF2RA, CSNK2A1, CSNK2B, CTCF,
CTCFL, CTDSP1, CTH, CTNNB1, CTSC, CTSL, CXCL10, CXCL8, CXCR3, CXCR4, CYBB, CYLD, CYP19A1, CYS1, DAB2, DAZL, DBI, DCLRE1C, DCT, DDAH1, DDIT3, DDIT4, DDX3Y, DEFB4A, DHFR,
DHH, DICER1, DKK1, DMD, DNAAF4, DNAJB1, DNAJB13, DNMT1, DNMT3A, DNMT3B, DRD1, DROSHA, DSC3, DSG1, DSG2, DUX4L1, E2F1, EFNA1, EGFR, EGOT, EIF2AK2, EIF4E, ELAVL1, ELAVL4, ELK4,
ELP1, EML4, ENG, ENO1, EOMES, EPB41L2, EPHA7, EPHX1, ERBB2, ERBB4, ERCC1, ERCC5, ERCC6, ERCC6L, ERG, ESR1, ESR2, ETM2, ETV6, EWSR1, EZH2, F3, F8, FAH, FAS,
FBXW11, FCGR1A, FHIT, FKBP5, FLT1, FLT3, FMR1, FOS, FOXO1, FOXO3, FOXP3, FUS, FUT1, G6PC1, GABRB1, GABRG2, GADD45A, GAS5, GATA3, GDF9, GDNF, GJA1, GJB1, GJC1, GJD2,
GLIS2, GLTP, GLTPP1, GNAS, GNAS-AS1, GNRHR, GP1BA, GP6, GPR132, GPR87, GPX3, GRM3, GRN, GSDMB, GTF2F2P1, GZMB, H19, H2AX, HAUS7, HAX1, HBA1, HDAC6, HEPH, HIF1A, HLA-G,
HMGA2, HMGCL, HMGCR, HMGCS2, HMOX1, HNRNPA1, HOTAIR, HOXA9, HOXB4, HPGD, HR, HRH1, HSD17B10, HSD17B7, HSPA12A, HSPB8, HTR1A, HTR2A, HTR3A, HTR4, HUWE1, HYMAI, ID1, ID3, IDE,
IDS, IFIT1, IFNG, IGF1, IGF1R, IGF2BP1, IGF2BP3, IGFBP5, IL10, IL11, IL13, IL13RA2, IL15RA, IL17RB, IL17RD, IL18BP, IL1B, IL2, IL4, IL4R, IL6, IL6R, IL7, IL7R, ING1,
INHBA, INHBE, IRAG1, IRF5, ITGAM, JAK2, JAZF1, JPH3, JUN, JUP, KCNN3, KCNQ1, KHDRBS1, KHSRP, KITLG, KLK5, KLK6, KLK7, KLRD1, KMT2A, LACRT, LAMA4, LDLR, LEPR, LGR5,
LHPP, LILRA4, LILRA6, LILRB1, LILRB2, LILRB4, LINC00575, LIPC, LIPI, LMNA, LOXL1, LOXL2, LPIN1, LPP, MAFB, MAL, MALAT1, MALT1, MAML2, MAP4K4, MAPK14, MAPKAPK5, MAPT, MARCHF7, MBD2,
MBD4, MBP, MCL1, MCPH1, MDM2, MDS2, MECOM, MED1, MED30, MEFV, MELK, MEOX1, MET, MGMT, MID1, MIF, MIR106B, MIR137, MIR142, MIR143, MIR145, MIR149, MIR155HG, MIR17, MIR181B1,
MIR184, MIR203A, MIR21, MIR224, MIR25, MIR320A, MIR335, MIR34A, MIR371A, MIR372, MIR373, MIR375, MIR429, MIR432, MIR519D, MIR671, MIR93, MIRLET7A3, MKI67, MLH1, MLLT10, MMP1, MMP2, MMP24, MMP3,
MS4A12, MSH2, MSX1, MT-CYB, MTM1, MTOR, MUC5AC, MX1, MXD1, MYB, MYC, MYCN, MYCT1, MYH15, MYO7A, MYOCD, NAMPT, NCR3, NCSTN, NDUFAF3, NEGR1, NF1, NF2, NFATC2, NFIB,
NFKB1, NGB, NHEJ1, NLGN4X, NNMT, NOS3, NPC1L1, NPC2, NPHS1, NPR2, NPY, NPY5R, NR1H2, NR1H3, NR3C1, NR3C2, NR5A1, NRG1, NTRK3, NTSR1, NUP98, OAS1, OGN, ONECUT2, PAFAH1B2,
PAH, PAX3, PAX7, PCBP1, PCBP2, PCK1, PCLAF, PDCD6IP, PDE3A, PDE6C, PDGFRA, PDPK1, PECAM1, PEG3-AS1, PFKFB4, PHOSPHO1, PI4KA, PICALM, PIK3CA, PINK1, PLCB1, PLP1, PLPP5, PMCH, PML,
POLB, POLR2A, POLR2G, POLRMT, POMC, POU3F2, POU5F1, POU5F1P4, PPARG, PPP1R1B, PPP2CA, PRAME, PRF1, PRG2, PRKACA, PRKN, PRM1, PRM2, PRODH, PROM1, PSEN1, PTAFR, PTBP2, PTEN, PTGER3,
PTGFR, PTGS1, PTGS2, PTK6, PTPN3, PTPN6, PTX4, RAD18, RAET1L, RARRES2, RASD2, RASSF1, RB1, RBM38, RBMY1A1, RECQL5, REL, REN, RETN, RGS4, RHEBL1, RHOH, RICTOR, RIPK1, RMND1,
RNASE2, RNF212, RNLS, RNMT, RNU1-1, RPGR, RPP25, RPS16, RPS6KB1, RPTOR, RTN1, RUNX1, RUNX1T1, RYR1, RYR2, RYR3, S100A2, S100A9, SALL1, SCGB2A2, SCN5A, SCNN1A, SCNN1D, SDHA, SDHB,
SEC23B, SEPTIN10, SEPTIN4, SEPTIN6, SEPTIN9, SH3TC2, SHH, SHOX, SIRT1, SLC12A3, SLC14A2, SLC16A1, SLC17A7, SLC22A1, SLC25A13, SLC25A23, SLC29A4, SLC35F2, SLC38A1, SLC38A2, SLC39A14, SLC41A1, SLC45A3, SLC46A1, SMAD4,
SMC1A, SMN2, SMYD3, SNAI1, SNCA, SNCAIP, SNCB, SOCS1, SOCS2, SOCS3, SOD1, SOD2, SOX2, SOX4, SP1, SP100, SP3, SPPL2A, SPRY1, SRA1, SREBF1, SRSF3, SS18, SS18L1, SSX1,
ST3GAL3, ST3GAL5, STARD3, STAU1, STEAP1B, STK11, SUZ12, SYT14P1, TACSTD2, TAL1, TARP, TBC1D24, TBC1D4, TBX21, TCEA1, TCF21, TCF7L2, TCHP, TECTA, TEFM, TERT, TET1, TFE3, TFPI2, TGFB1,
TGFB1I1, TGFBI, TGFBR2, TGIF1, TGM2, THBS1, THEMIS2, TIE1, TJP2, TLR3, TMEM8B, TMF1, TMPRSS2, TMTC3, TNF, TNFAIP1, TNFAIP6, TNFRSF10D, TNFRSF11B, TNFSF10, TOR1A, TP53, TP53I3, TP63, TP73,
TPD52, TPO, TRA2B, TRAF3IP2, TREM2, TREML1, TRIB3, TRMT10C, TRNT1, TRPC1, TRPC6, TRPM2, TSPYL2, TXLNA, TYROBP, UBQLN1, UCA1, UCHL1, UCP2, UGDH, ULK2, UROS, USP42, USP48, UXT,
VCAN, VDR, VMP1, VWF, WRAP53, WT1, WWOX, WWTR1, XIAP, YAP1, YES1, YY1, ZC3H7B, ZFAND2A, ZFP36, ZFY, ZFYVE19, ZIC3, ZNF214, ZNF326, ZNF331, ZNF350, ZNF382
